1273/99
Homo sapiens, Enrichr library DepMap CRISPR GeneDependency CellLines 2023

Set type: genes whose CRISPR knockout reduces the fitness of a cancer cell line
Resource: https://depmap.org/

Genes (305):
RRP36, CKS2, YPEL1, SEC24A, BTBD7, MRPS2, GLRX3, SPMAP1, RHPN1, ATG14, PTTG1, CLK2, ICE2, SPAG5, SMARCA4, RAB11A, SRSF4, GARIN1A, ANKRD11, KCTD10, AMY2A, MBD4, BRIP1, TEKT2, AK3,
FOXO3, RNF181, OR4P4, ARMC10, UGP2, TEFM, EPOP, MIX23, ASS1, REV3L, MATR3, MRPS35, MYB, ANXA9, PSAT1, GPR45, UQCRQ, STAT5A, WDR4, TPRKB, TBL1XR1, MRPS18B, TOX4, TRIM47, ERAL1,
H1-2, MRPS31, PSPC1, H3C4, FASTKD5, PDCL3, GPX8, RFWD3, TADA1, H2AC25, PPM1N, CD3D, KMT2B, CS, VEZT, CSH2, ZBTB7A, H2BC26, STEAP2, NFATC2IP, TRIM71, ZBED11, NDUFAF4, SETX, GOLGA8R,
FAM185A, HSF1, HNRNPD, EHD1, IL18, AQP7, MACROH2A2, KCNK4, NISCH, COA5, LRRC37A2, PARS2, UBA6, LARP1, SEPTIN14, DPH6, CLTB, OR4N2, YAP1, OR7G2, PNKP, SPECC1L, SHLD2, FBXO41, TMEM151A,
TUBE1, SH3BP5L, PDZD4, GLMN, APH1A, RHOF, CTXN1, MT1X, LAIR1, SMG8, EPCAM, ANKRD31, TADA2A, PIAS1, C8orf33, CACYBP, PTCD1, TNFRSF8, RPRD1B, RILP, HJV, CAND1, PTMS, NUP35, MRPS15,
PRKRIP1, CDS2, HEXIM1, RNF135, MRPL14, KIAA1143, GIGYF2, ADAT3, WDR26, TMEM167A, OR8B12, EMC1, TXK, MRPS25, IDH3A, PCDHB15, LST1, ERCC6L, UBE2J2, SEPHS2, XAGE3, IPPK, COG6, RAB4A, EP300,
FERMT2, MED10, PRRC2A, PPCS, MRPL9, ZZZ3, LYRM2, ZNF181, CROCC, MRPS30, GTF2A1L, HIKESHI, CPAMD8, B4GALT3, MT1G, H2AC8, SSBP1, YEATS2, MAMSTR, KRTAP10-1, CYFIP1, ZNF205, PPP1R3E, LRP1B, TDRD5,
MRPL17, VPS45, CD276, SLC35D2, ODF1, GABPB2, OR4K1, RANBP1, NFRKB, CERCAM, NDUFB8, OR8K5, RAB6A, RNF40, USE1, EIF3L, TUSC2, ARID4B, NSMCE2, TMEM240, IGF2BP2, TFAP2C, GPATCH1, ASCC3, CEP85,
ILK, TXNRD1, SSBP3, SERF2, ZW10, KLF16, KCNJ9, CHM, MEAF6, SDF2L1, ABHD13, GCSH, CTAGE9, TLN1, CCDC124, MRE11, CEP55, PCMTD1, KDSR, AIFM1, RABL2A, UNC50, SFTPC, PTK2, EEFSEC,
KRTAP9-6, DOLPP1, ALX3, TWF1, ISYNA1, SVBP, ARHGAP11A, AJM1, DNAJA1, UBA5, LMNB1, YLPM1, CUL2, DNM3, HAPSTR1, ZNF628, SGCE, CNOT9, PIK3CA, RARS2, CDH24, C18ORF21, CHTF8, TRIP13, NACA2,
RSPH9, CEPT1, BPNT1, RELA, CDC25A, BTBD9, RCOR2, GDF1, ATP5MK, SNAP29, DDA1, NDUFA2, UBE2V1, IQCF3, ARPC2, TRIM43, PITPNM1, PAPPA, SLIRP, ZRANB2, DNAJC30, MATN1, GGTLC1, GPR179, CCDC43,
OR5B3, CLEC18A, ZGRF1, RBM12, ALG10B, MEIOC, SLC25A5, SLC25A1, CD7, TACC3, RTTN, MT2A, OR4D9, METTL1, CXXC1, ELMO2, COX5B, ALG6, KIF22, SMIM3, TOMM20L, FAM219A, PRRC2C, RAB15, NPHS1,
MRPS7, COG2, TSEN34, NUFIP2, LEMD2
